# LINC01050

Organism: Homo sapiens
Source: Enrichr library lncHUB lncRNA Co-Expression
Set type: genes whose expression correlates most with the named gene across public RNA-seq samples
Resource: https://amp.pharm.mssm.edu/lnchub/

Genes (100):
ADAM33 IL1B ENTHD1 CALU WIPI1 LGALS1 TDRD3 ARSG CEP295NL RCN3 COL6A3 IL36B CNIH3 TRPV2 VAT1 TWIST2 H2AZ1 TEX29 SLC45A2 ABCD1 CD276 CMTM3 P4HA3 SERPINH1 RHEBL1
CAVIN3 FAP OSTM1 COPZ2 TM4SF19 PCOLCE MMP14 P3H1 MICAL1 SH3PXD2B TWIST1 RHOQ GPR150 RAB32 SYDE1 SNX9 SPACA3 KDELR3 CCN5 SPHK1 GSTO1 TP53TG3C PHETA2 TMEM119 GPR137B
RMC1 LOXL2 PLA2G15 OR2C3 COL6A2 PDGFRB RND3 CTSK CAPG FAM180B PLEKHO2 SNAI2 C8orf48 MXRA8 CTSL ARSI POPDC3 DYRK3 OLFML2B GPX8 ADAMTS2 METRNL COLGALT1 CSF3 MSANTD3
PLAUR PRRX1 SH3BGRL3 NPC1 PRDM7 MFSD12 GPR85 TMEM158 FKBP1A RAB3IL1 SLC38A8 ITGA5 EMP3 GYPC CD248 SPESP1 ANXA5 PLEKHO1 TMEM138 COL6A1 MMP2 OPN1SW TIMP2 PPP1R18 PAEP
